Organism: Bos taurus
Source: Gene Ontology annotations
Aspect: biological process
Evidence codes: IEA electronic annotation; ISS sequence or structural similarity

Genes annotated directly (4):
- ABCA2 (ATP binding cassette subfamily A member 2): involved in, IEA
- ARV1 (ARV1 homolog, fatty acid homeostasis modulator): involved in, IEA; ISS
- NUS1 (NUS1 dehydrodolichyl diphosphate synthase subunit): involved in, IEA
- TMEM97 (transmembrane protein 97): involved in, ISS

Further genes annotated to more specific terms (1):
- SCP2 (sterol carrier protein 2)

GO term: regulation of intracellular cholesterol transport
Any process that modulates the frequency, rate or extent of the directed movement of cholesterol within cells.
Identifier: GO:0032383
Parent terms: is a regulation of cholesterol transport; is a regulation of intracellular sterol transport
Regulates: regulates intracellular cholesterol transport
Child terms with annotated genes: positive regulation of intracellular cholesterol transport (1)
